apoptosis increased WBPhenotype:0000183
Caenorhabditis elegans, WormEnrichr library Phenotypes WormBase 2018

Set type: genes associated with a phenotype

Genes (152):
tba-1, cars-1, nud-1, rpn-1, cbp-1, usp-48, icd-1, pch-2, xpc-1, mog-7, emc-2, set-1, mdt-15, ula-1, C01B9.1, met-2, skr-7, ran-1, mev-1, rpn-7, rfl-1, cap-1, ints-6, rad-54.L, mes-6,
vha-17, mrg-1, klf-1, R05D3.8, rad-51, ubc-12, Y23H5A.2, tyr-3, rpn-3, srlf-35, pax-2, K11D12.6, cyk-4, iff-1, gld-2, sop-2, set-2, swsn-7, rfp-1, brc-1, gla-1, rab-5, mep-1, zim-2, clec-149,
scc-2, F28A10.1, zim-1, mes-4, pam-1, tads-1, tpst-2, sqst-5, hif-1, cgh-1, set-17, xbp-1, brc-2, let-607, ham-3, nhr-181, hda-2, lin-41, ule-1, cpb-3, skr-2, C16C8.14, hda-1, apn-1, cul-1,
xpa-1, eya-1, snr-6, air-1, vps-41, egl-38, fcd-2, rpl-4, efr-3, mpz-4, bmk-1, spk-1, lsd-1, ned-8, kin-19, npp-7, mes-3, ints-4, rbx-1, wdr-5.1, paa-1, erm-1, ubq-1, asb-1, lin-53,
hpl-2, slc-36.3, cct-7, gla-3, ifg-1, gst-5, rba-1, ubc-9, skr-1, F21D5.7, tfg-1, snr-1, rnp-4, szy-4, met-1, rnr-2, C09G4.4, drh-3, cars-2, blmp-1, dyn-1, ugt-34, mes-2, ugt-35, him-8,
tyr-2, crn-1, hpl-1, Y76B12C.6, syp-1, ape-1, his-24, zim-3, oef-1, spr-5, gck-1, sna-3, pmk-3, snfc-5, car-1, cep-1, ser-3, ced-9, ani-2, dut-1, T02H6.11, cyk-7, rad-50, rpn-2, rpn-6.1,
uba-1, him-17
